Set: Transmitter-gated Monoatomic Ion Channel Activity (GO:0022824)
Species: Homo sapiens
Database: Enrichr library GO Molecular Function 2026
Set type: genes annotated to a Gene Ontology molecular function
Resource: http://www.geneontology.org/

Genes (45):
CHRNA1 CHRNB1 CHRND CHRNE CHRNG GABRA1 GABRA2 GABRA3 GABRA5 GABRB1 GABRB2 GABRB3 GABRE GABRG2 GABRG3 GABRP GABRQ GABRR1 GABRR2 GABRR3 GLRA2 GLRA3 GRIA1 GRIA2 GRIA3
GRIA4 GRID1 GRID2 GRIK1 GRIK2 GRIK3 GRIK4 GRIK5 GRIN1 GRIN2A GRIN2B GRIN2C GRIN2D GRIN3A GRIN3B HTR3A HTR3B HTR3C HTR3D HTR3E
